# keratosis

Organism: Xenopus laevis
Source: Alliance of Genome Resources disease annotations
Evidence codes: IEA electronic annotation

A skin disease characterized_by growth of keratin on the skin or mucous membranes.

Associated genes (12):
- cat.3.L (catalase, gene 3 L homeolog): implicated via orthology, IEA based on CAT (Hsa)
- mpo.S (myeloperoxidase S homeolog): implicated via orthology, IEA based on MPO (Hsa)
- ctsb.L (cathepsin B L homeolog): implicated via orthology, IEA based on CTSB (Hsa)
- cat.3.S (catalase, gene 3 S homeolog): implicated via orthology, IEA based on CAT (Hsa)
- ctsb.S (cathepsin B S homeolog): implicated via orthology, IEA based on CTSB (Hsa)
- cat.2.L (catalase, gene 2 L homeolog): implicated via orthology, IEA based on CAT (Hsa)
- cat.L (catalase, gene 1 L homeolog): implicated via orthology, IEA based on CAT (Hsa)
- cat.2.S (catalase, gene 2 S homeolog): implicated via orthology, IEA based on CAT (Hsa)
- smarcad1.S (SNF2 related chromatin remodeling ATPase with DExD box 1 S homeolog): implicated via orthology, IEA based on SMARCAD1 (Hsa)
- smarcad1.L (SNF2 related chromatin remodeling ATPase with DExD box 1 L homeolog): implicated via orthology, IEA based on SMARCAD1 (Hsa)
- gstm1.S (glutathione S-transferase mu 1 S homeolog): implicated via orthology, IEA based on GSTM1 (Hsa)
- mpo.L (myeloperoxidase L homeolog): implicated via orthology, IEA based on MPO (Hsa)

Further genes annotated to more specific terms (133):
tlr2.S, anxa1.3.S, trpm4.L, aldh3a2.S, gjb2.L, st14.L, cyp26a1.L, hif1a.L, abhd5.L, mdm2.S, tp53.S, dsp.S, jup.L, tgm1.S, nipal4.L, mmp9.2.L, knstrn.L, stat4.L, nsdhl.S, anxa1.2.S, ercc2.L, cdkn1a.L, ctsc.L, fgf2.L, perp.S,
dsg1.L, lrp1.L, rhbdf2.L, gjb4.L, mmp1.L, st14.S, gjb3.L, tp53.L, hgf.L, snap29.S, krt9.L, ltv1.L, dsp.L, pik3ca.S, snap29.L, aagab.L, il1b.L, aagab.S, mvd.L, vegfa.L, hgf.S, rela.L, ap1s1.L, kdsr.L, hif1a.S,
aqp5.L, gjb3.S, slc27a4.S, slc27a4.L, anxa1.S, abca12.L, mmp9.S, tgfb1.L, cdkn1a.S, pigl.L, tnf.L, sult2b1.L, slc17a9.L, mmp1.S, cyp4f22.S, ereg.S, gja1.S, il6.S, ereg.L, sult2b1.S, cast.S, wnt10a.L, tgfb1.S, dsg1.S, tnf.S,
tgm1.L, stim1.L, cers3.L, cast.L, fgf2.S, anxa1.L, mmp2.S, pnpla1.L, tlr2.L, slc17a9.S, aqp5.S, rhbdf2.S, atp2a2.S, aldh3a2.L, trpv3.S, anxa1.3.L, elovl1.L, wnt10a.S, krt9.S, gja1.L, ctsc.S, anxa1.2.L, il1b.S, ap1s1.S, abhd5.S,
sts.S, pnpla1.S, rela.S, fdps.L, cers3.S, nsdhl.L, mbtps2.L, atp2a2.L, oca2.L, alox12b.L, cyp26a1.S, elovl1.S, phgdh.L, mmp9.2.S, alox12b.S, kank2.S, il1r1.S, trpv3.L, gjb2.S, kank2.L, pik3ca.L, fdps.S, mvk.L, abca12.S, lrp1.S,
il6.L, nipal4.S, vegfa.S, stim1.S, trpm4.S, phgdh.S, jup.S, mdm2.L

Identifier: DOID:161
Synonyms: Keratoderma Blennorrhagicum; Keratoma; Keratomas; Keratoses; Keratosis Blennorrhagica
Parent terms: is a skin disease
Child terms with annotated genes: erythrokeratodermia variabilis (11); acrokeratosis verruciformis (2); PLACK syndrome (2); ichthyosis (41); keratosis follicularis (9); palmoplantar keratosis (31); porokeratosis (6); seborrheic keratosis (8); cholesteatoma (32); actinic keratosis (6)
